NKX2-2 (NK2 homeobox 2)
Homo sapiens, ChEA3 tissue library, ovary

Content: genes co-expressed with the factor in samples of this tissue

Co-expressed genes (300):
PGAM5P1, SOX14, RP11-99E15.3, RFPL2, RP11-735A19.2, ALG1L3P, LMNTD2, CTD-2533K21.3, TMC6, NONOP2, NXT1P1, RP11-206P5.2, MTND3P4, PRAMEF12, ZNF317P1, ACHE, SLC9A3P1, SPHAR, PCMTD1P2, DMRTC2, MOS, RP11-560G2.2, PCMTD1P1, FOXN3P1, BTF3P10,
AC096582.9, SAA3P, DCP1B, RAMP3, RP11-278L15.6, HOXD12, LRFN5, RP11-342M1.7, JUND, SAPCD2P3, BSCL2, SKA1, SLITRK2, TGM7, LIN28AP1, POM121L1P, OXCT2P1, NPBWR1, VAX1, AC098831.4, CICP19, RP11-546B8.6, FBRSL1, UNC5A, PAICSP5,
CPAMD8, ZMYND15, NR2E1, CATSPER4, AC083875.2, CYCSP45, AKAP6, SRSF7, RTP2, SF3B3, H4C12, APOA4, RP11-332L8.1, FCAR, CD72, BMF, SPSB2, RP5-875H3.2, C6orf89, ZNF675, BRAF, THAP12P9, RP11-65E22.2, EEF1A1P13, RP11-753B7.2,
PEX16, MSANTD1, MGAT4C, ZNRF2P2, VPS25, ELMO2, ODR4, MIGA1, PIF1, PEX14, OVOL2, TOX3, KRR1, TAC4, CUX2, CLIP1, KB-1592A4.16, C10orf71, RP5-966M1.6, RPL36P2, AC130360.7, RP11-475E11.9, RP1-37E16.12, RP11-136C24.3, SH2B1,
ZNF773, OR2C1, SH2B2, CRP, IWS1, RP11-820K3.4, CEBPB, PPP1R13L, NMRK1, SCAF1, RPLP0P2, AC003005.4, PCDHGC5, GLTPD2, RP11-401E5.2, KCNN2, TOMM22, LLNLR-304A6.2, RP11-697E2.9, MGMT, IGKV2OR22-4, DNM1P47, AMD1P4, RP11-481A20.8, H3P4,
XDH, SMC1A, RP11-30B1.1, KRTAP5-9, SYT6, DNAJC24, ARHGEF4, RANP8, CPN1, PLPP2, RP3-342P20.2, EYA4, TPI1P1, MTCO3P11, RBSN, FAM78A, RP11-445J14.1, DAB1, AC255093.1, RPS15AP16, CYP2T3P, GAPDHP76, AC241585.1, RWDD2A, RP4-591B8.2,
PPP1R14D, DNAL1, MYL5, PRODH2, FOXN3, NKAIN3, MEFV, RP11-540D14.8, GRAPL, TXLNGY, RBMY2FP, TUT4, UGT1A7, RP11-34P13.15, NEU4, PQBP1, RP4-800G7.2, H2AC15, AC009237.8, PTPRA, AC006994.1, SCX, ZC3H12C, TSSC4, PHYHIP,
RCSD1, PMFBP1, ZNF366, RP11-162P23.2, AC129778.2, RP11-428L21.2, ENPP6, IQSEC1, SLC13A5, GNPTAB, TGM1, RP11-270M14.1, CTD-2235C13.1, BNIP3P1, DEFA1, ACACA, RP11-307N16.6, GBP5, MAPK8IP2, RP11-655B23.1, CROCCP4, ACTG1P3, KISS1R, RPL12P24, PCDHB19P,
RP11-347C12.3, PILRA, ADM5, PTENP1, FANCC, ENG, SPATA2P1, SLC38A12, GALNT18, ASPG, ABC7-42404400C24.1, SAA2, EEF1A1P3, CHDH, C9, RP1-283E3.4, LRRTM2, NADK, ORM1, CARHSP1, CDK15, CACNG8, TUBGCP3, ABCC6, FGL1,
AGAP3, RP13-1032I1.10, MPP2, MT1G, AQP9, KRTAP5-2, RP11-49I11.3, HK2P1, SLC17A9, RP11-763B22.3, APOC2, CLEC1B, RP11-252I14.2, PCDHB14, KASH5, NRF1, MPEG1, TUBB4AP1, GAPDHP68, RP4-816N1.8, RP11-567O18.1, RP4-570O12.2, LECT2, CTAGE14P, PCDHGA11,
HNF1A, CTD-2027I19.2, ZSWIM7, ZNF511-PRAP1, SEPTIN7P6, SLC10A1, ALDH8A1, C19orf67, KRT8P34, NPIPB3, MRPL46, COL23A1, CDHR2, ASB2, HSPA8P14, TMEM198B, AMIGO3, ADAM1A, DYNC1I2P1, TFAP2E, NMNAT2, OR7E121P, ALDH4A1, OPLAH, RP11-235E17.2,
CYP21A2, PLD2, AKR7L, TEKT5, KIF12, TIPE2, KATNIP, MST1P2, RP4-583P15.15, PCDHA6, SLC16A13, AP1B1P1, GPT, OTUB1, ATP2A3, F12, SSX7, ACP5, CTSG, JOSD2, PTAFR, SMG9, SAA1, CYP2C19, HAMP
